Organism: Danio rerio
Source: Alliance of Genome Resources disease annotations
Evidence codes: IEA electronic annotation

Associated genes (1):
- tnfrsf1a (tumor necrosis factor receptor superfamily, member 1a): implicated via orthology, IEA based on TNFRSF1A (Hsa); IEA based on Tnfrsf1a (Mmu)

Disease: TNF receptor-associated periodic syndrome
An autoinflammatory disease characterized by recurrent fever, abdominal pain, localized tender skin lesions, arthralgia and myalgia associated with skin, joint, ocular and serosal inflammation that has material basis in heterozygous mutation in the TNFRSF1A gene on chromosome 12p13.
Identifier: DOID:0090018
Synonyms: autosomal dominant familial periodic fever; familial hibernian fever; FHF; FPF; hibernian fever; TNF receptor 1-associated periodic syndrome
Parent terms: is a autosomal dominant disease; is a autoinflammatory disease; is a Hereditary Autoinflammatory Diseases
